Organism: Mus musculus
Source: CellMarker 2.0
Tissue: Adrenal gland
Condition: normal

Marker genes (1):
- Sox17 (SRY (sex determining region Y)-box 17): experiment (PMID 34493726)

Cell type: Hemogenic endothelial cell, Adrenal gland
Papers: Single-nuclei transcriptomes from human adrenal gland reveal distinct cellular identities of low and high-risk neuroblastoma tumors. Nature communications 2021 (PMID 34493726)
